# N-terminal peptidyl-glycine N-myristoylation

Organism: Saccharomyces cerevisiae S288C
Source: Gene Ontology annotations
Aspect: biological process
Evidence codes: TAS traceable author statement

The myristoylation of the N-terminal glycine of proteins to form the derivative N-myristoyl-glycine.

Genes annotated directly (1):
- NMT1 (glycylpeptide N-tetradecanoyltransferase NMT1): involved in, TAS PMID:10570244

Identifier: GO:0018008
Synonyms: N-terminal peptidyl-glycine N-myristylation
Parent terms: is a N-terminal protein myristoylation; is a peptidyl-glycine modification
